pentitol metabolic process
Rattus norvegicus, Gene Ontology annotations

The chemical reactions and pathways involving pentitols, any alditol with a chain of five carbon atoms in the molecule.

Identifier: GO:0019519
Synonyms: pentitol metabolism
Parent terms: is a carbohydrate metabolic process; is a polyol metabolic process
Child terms with annotated genes: pentitol catabolic process (1); xylitol metabolic process (1)
Aspect: biological process
Evidence codes: ISO sequence orthology

Genes annotated directly (1):
- Fkrp (fukutin related protein): acts upstream of or within, ISO

Further genes annotated to more specific terms (1):
Sord
